Gene list: TAR syndrome
Species: Homo sapiens
Database: Enrichr library Rare Diseases AutoRIF Gene Lists
Set type: genes associated with a disease
Resource: https://amp.pharm.mssm.edu/geneshot/

Genes (31):
SELL HOXA10 LOX HOXA11 RNPS1 TGFB3 UPF3A STAT1 TGFB2 MAGOH CD34 TGFB1 AGA SMG6 RBM8A EMX1 MPL UPF3B HOXD11 PGP GALE JAK2 TYK2 FRY KY
SCD LIF EIF4A3 TPO IL11 UPF2
